DOK7 (Homo sapiens): relations recorded in MSigDB transcription factor motif sets

DOK7 has its expression controlled by LMO2; MEIS1; MYOD1; REPIN1; TCF3; ZEB1.